Phenotype: microvillus
Species: Drosophila melanogaster
Database: FlyBase phenotype annotations (phenotypic class, or the anatomical structure affected)

Genes whose perturbation gives this phenotype (9):
- Cad99C (Cadherin 99C): Cad99C<57A> (somatic clone) PMID:16507588
- ck (crinkled): ck<13> PMID:25236597; ck<13> (somatic clone) PMID:25236597
- disp (dispatched): disp<S037707> (decreased number, larval stage) PMID:34890558
- jagn (jagunal): jagn<Q21X> (germ-line clone) PMID:17389229
- Myo61F (Myosin 61F): Myo61F<920> PMID:17855510
- promL (prominin-like): promL<A3-1> (decreased number, larval stage) PMID:34890558
- psd (palisade): psd<MF56> PMID:18514182
- pwn (pawn): pwn<14S7> (distal)
- WASp (WASp): WASp<3> (somatic clone) PMID:14744998
